Gene list: PMC10087102-LSA-2023-02054 TableS3.xlsx-shDicer P-Adj 0 001 Up-gene Id
Species: Homo sapiens
Database: Enrichr library Rummagene signatures
Study: PMC10087102
Set type: gene sets mined from supplementary tables of open-access papers
Resource: https://rummagene.com/

Labelled up (1488):
AARD, ABCA4, ABCA6, ABCA8, ABCA9, ABCB1, ABCB4, ABCD2, ABHD1, ABHD8, ABI3BP, ABLIM1, ABLIM3, ACAA2, ACADL, ACBD4, ACE, ACOT1, ACOT2, ACOXL, ACP3, ACSBG1, ACSM3, ACTA2, ACVR1C,
ACVRL1, ADAM12, ADAM21, ADAMTS1, ADAMTS16, ADAMTS18, ADAMTS19, ADAMTS8, ADAMTSL3, ADCY7, ADGRE2, ADGRE5, ADGRG2, ADGRG6, ADM, ADORA1, ADRA1B, ADRB2, AFF2, AGBL1, AGBL2, AGRN, AHNAK2, AHR, AKAP6,
AKR7A2, AKR7A3, AKR7L, ALDH1A2, ALOX12B, ALOX5, ALOXE3, ALPG, ALPI, ALPP, AMPD3, ANGPT1, ANKK1, ANKRD24, ANKRD29, ANKRD31, ANKRD34B, ANKRD6, ANKS1B, ANO4, ANPEP, ANTXR2, ANXA3, ANXA4, ANXA9,
AOAH, AOC3, AP1S2, APBA1, APCDD1, APH1B, APLN, AQP4, AQP6, ARAP2, ARAP3, ARFGEF3, ARHGAP23, ARHGAP28, ARHGAP33, ARHGEF10L, ARHGEF16, ARHGEF28, ARHGEF37, ARHGEF5, ARMC12, ARMC3, ARMCX2, ARSJ, ARTN,
ASTN1, ASXL3, ATF5, ATG10, ATOH8, ATP12A, ATP2B3, ATP2C2, ATP6V1C2, ATP8A2, ATP8B1, ATP8B4, AVIL, AVPR1B, B3GALT1, B3GALT5, B3GAT1, B3GNT5, BAALC, BARHL2, BASP1, BATF3, BCAR3, BCHE, BCL11B,
BCO1, BEST1, BEX1, BEX2, BHLHA15, BIK, BIRC3, BLNK, BMF, BMP2, BMP3, BMPR1B, BNC1, BORCS5, BRINP2, BSPRY, BTBD16, BTBD19, BTG2, BTG4, C1QL3, C1QL4, C1QTNF1, C1QTNF2, C1R,
C1RL, C2CD2, C2CD4A, CA12, CA2, CA4, CA8, CABCOCO1, CABP1, CACNA1G, CACNA2D3, CACNB1, CADPS, CADPS2, CALCR, CALCRL, CALHM5, CAMK1G, CAMK2B, CAMK4, CAPN13, CAPN8, CARD6, CARF, CARMIL3,
CASP8, CAST, CATSPERB, CATSPERG, CAV1, CAV2, CBR3, CCBE1, CCDC110, CCDC141, CCDC149, CCDC169-SOHLH2, CCDC175, CCDC177, CCDC178, CCDC192, CCDC3, CCDC33, CCDC68, CCDC80, CCDC88C, CCDC9B, CCER2, CCM2L, CCN2,
CCN3, CCN5, CCND1, CCT6B, CD24, CD247, CD274, CD36, CD44, CD8A, CDA, CDC42BPG, CDCP1, CDH1, CDH20, CDH3, CDK15, CDK18, CDK6, CDKN1A, CDO1, CEACAM1, CEACAM5, CEACAM6, CEACAM7,
CEBPA, CELF2, CERKL, CFAP299, CFAP300, CFAP53, CFAP74, CGA, CGNL1, CGREF1, CHMP4C, CHRD, CHRDL1, CHRNB4, CHST9, CHSY3, CITED2, CKMT2, CLCN5, CLCNKA, CLCNKB, CLDN1, CLDN3, CLEC2L, CLIC5,
CLMP, CLSTN2, CLU, CLVS2, CMKLR2, CNGA1, CNIH3, CNNM1, CNTN1, COBL, COCH, COL12A1, COL14A1, COL19A1, COL20A1, COL25A1, COL26A1, COL28A1, COL4A3, COL4A4, COL4A5, COL4A6, COL8A1, COLEC10, CORO2B,
CPA6, CPED1, CPNE4, CPNE7, CPQ, CR1, CR1L, CR2, CRABP1, CREG2, CRIP3, CROCC, CRYBG1, CRYBG2, CRYL1, CSMD2, CSRNP3, CSRP1, CSTL1, CTNNA3, CTNNBIP1, CTSZ, CTTNBP2, CXCL16, CXXC4,
CYFIP2, CYGB, CYP2C18, CYP2S1, CYP3A5, CYP46A1, CYP4V2, CYP4X1, CYRIA, CYS1, DACT1, DAPK2, DCDC2, DCHS2, DCLK1, DCLK3, DDR1, DDX60, DEGS2, DEPP1, DERA, DGKB, DGKG, DGLUCY, DHRS2,
DHRS3, DLC1, DLGAP2, DLX4, DLX6, DMD, DMKN, DMRT1, DMRT3, DMRTA1, DNAH17, DNAH2, DNAH5, DNAI3, DNAJC15, DNAJC22, DNAJC5G, DNER, DOC2B, DOCK10, DOK6, DPP4, DPY19L2, DPY19L2P1, DPY19L2P2,
DPYD, DPYSL3, DRAM1, DRAXIN, DRC5, DSCAML1, DTNA, DTX4, DUSP4, DUSP5, DUSP6, DYNC1I1, EBF2, ECH1, ECHDC2, ECHDC3, EDA2R, EDAR, EDARADD, EDIL3, EFCAB3, EFEMP1, EFHB, EFNA5, EGF,
EGFLAM, EGLN3, EGR1, EHHADH, ELAPOR2, ELAVL4, ELL2, ELMO1, ELOVL7, ENC1, ENO3, ENPEP, ENPP1, ENPP2, ENPP3, ENPP6, ENTPD1, ENTREP1, ENTREP2, EPB41L3, EPB41L4A, EPCAM, EPDR1, EPHA10, EPHA2,
EPHA3, EPHA4, EPHA5, EPHA6, EPHA7, EPHA8, EPM2AIP1, EPPK1, ERBB3, ERBB4, ERG, ESRP1, ESRP2, ESYT3, ETS1, ETV1, ETV5, EVX2, EXD1, FA2H, FAAH, FAIM2, FAM111A, FAM131B, FAM131C,
FAM13C, FAM149A, FAM163A, FAM167A, FAM20A, FAM221A, FANCF, FAS, FAT3, FAT4, FAXC, FAXDC2, FBXL14, FBXO17, FBXO2, FBXO27, FBXO44, FBXO6, FCGBP, FES, FEZF1, FEZF2, FGD4, FGF1, FGF12,
FGF13, FGF5, FGF9, FGFBP1, FGL1, FHAD1, FIGNL2, FILIP1, FKBP9, FLRT2, FLT3, FMN1, FMN2, FMNL1, FOSL1, FOXA1, FOXB1, FOXN4, FREM1, FRMD5, FRMPD1, FRMPD2, FRMPD2B, FRMPD4, FST,
FSTL4, FUT1, FXYD5, GABBR1, GADL1, GALC, GALNT10, GALNT14, GALNT3, GALNT5, GALNT6, GAREM2, GARIN1B, GARRE1, GAS2, GAS2L2, GATA3, GATA6, GCNT2, GDNF, GEM, GFRA1, GFRA2, GHR, GJB2,
GLDN, GLIS1, GLIS3, GLRX, GLYAT, GMPR, GNAL, GNG11, GNG2, GNG4, GOLT1A, GPA33, GPC3, GPM6A, GPM6B, GPR101, GPR173, GPR19, GPR37, GPR39, GPR85, GPRC5A, GPRIN3, GRAMD2A, GRAMD2B,
GRB14, GRB7, GREM1, GREM2, GRHL1, GRHL3, GRIA3, GRID2, GRIK3, GRIK5, GRIN2B, GRIN2C, GRIP1, GRM3, GRM5, GSAP, GSTO2, GSTT2, GSTT2B, GUCY1A2, GUCY2D, H2AC4, H2AC8, H2AJ, H6PD,
HACD4, HAMP, HAND2, HDAC9, HEATR4, HES2, HHAT, HHIP, HID1, HK3, HLA-DQB1, HLA-DQB2, HLA-DRB1, HLA-DRB3, HLA-DRB4, HLA-DRB5, HMCN1, HMCN2, HMGCLL1, HMGCS1, HOPX, HOXD1, HPGD, HPSE2, HRH1,
HS3ST1, HS3ST5, HS6ST3, HSBP1L1, HSPA2, HSPG2, HTR1D, HTR6, HTR7, ICA1, IFI44, IFI44L, IFIH1, IFNLR1, IGDCC4, IGF2BP2, IGFBP5, IGFBP7, IGFBPL1, IGSF10, IGSF5, IKZF2, IKZF3, IL12A, IL15,
IL18RAP, IL20RA, IMMP2L, INAVA, INHA, INPP4B, INPP5D, INSC, INSYN2B, IP6K3, IQCN, IRF2BPL, IRF4, IRF5, ISG20, ISM2, ITGA11, ITGA2, ITGA4, ITGA6, ITGB8, ITPR1, JADE2, JAG1, JAKMIP2,
JAM2, JCAD, JUP, KATNAL2, KAZALD1, KAZN, KBTBD11, KCNB2, KCND1, KCNH1, KCNH2, KCNH3, KCNIP4, KCNJ2, KCNJ3, KCNJ5, KCNJ8, KCNK1, KCNK10, KCNK2, KCNK6, KCNMA1, KCNMB3, KCNQ4, KCNS3,
KCTD8, KEL, KHDC1, KHDC1L, KIAA0040, KIAA0319, KIAA1217, KIAA2012, KIF19, KIRREL3, KITLG, KLHDC8A, KLHDC9, KLHL14, KLHL15, KLHL3, KLHL32, KLKB1, KLRD1, KPNA7, KRT15, KRT18, KRT19, KRT8, L3MBTL4,
LAMA4, LAMB1, LAMP3, LBH, LCN12, LCP1, LDB3, LDLRAD4, LGALS3, LGALS3BP, LGALS8, LGALS9, LGALS9B, LGALS9C, LGI2, LGR5, LGR6, LHFPL1, LHFPL3, LHFPL4, LHX4, LHX8, LHX9, LIF, LIFR,
LIMCH1, LINGO1, LIPG, LIPH, LMCD1, LMNTD1, LMOD1, LNX1, LONRF3, LOX, LOXHD1, LPP, LRFN1, LRFN2, LRFN3, LRP10, LRP1B, LRP2, LRP3, LRRC7, LRRC75A, LRRC8D, LRRK1, LRRK2, LSAMP,
LSR, LTBP2, LURAP1L, LYPD1, LYPD5, LYPD6B, LYSMD2, MAGI2, MAL2, MALT1, MAML2, MAML3, MAN1C1, MANSC1, MANSC4, MAOA, MAP1LC3B, MAP1LC3B2, MAP2, MAP2K5, MAP3K10, MAP4K1, MAP6, MAP7, MAPK13,
MAPK4, MARCHF10, MARVELD2, MARVELD3, MASP2, MAST4, MAT1A, MB21D2, MBLAC1, MBP, MCC, MCTP1, MCTP2, MDFIC, ME3, MEF2C, MEGF11, MEGF6, MEIOC, MELTF, MET, MEX3C, MFAP2, MFSD6, MGMT,
MGST1, MICOS10, MKRN3, MLH1, MLH3, MLKL, MLLT11, MLPH, MLXIPL, MMP15, MMP28, MOXD1, MPP7, MPZL2, MRO, MSC, MSMP, MTCL1, MTMR7, MTUS1, MUC19, MVP, MX1, MX2, MYB,
MYBPHL, MYD88, MYH15, MYH7B, MYO10, MYO1H, MYO5B, MYO6, MYOM1, MYOM2, MYRIP, NAALAD2, NABP1, NALCN, NANOS3, NAV1, NAV2, NAV3, NCKAP1L, NCKAP5, NCMAP, NCOA7, NDST4, NECAB1, NEDD4L,
NEDD9, NEFL, NELL2, NEURL1, NFAM1, NFATC2, NFATC4, NFIB, NHS, NIBAN1, NIPAL4, NKAIN2, NKX2-8, NLGN1, NLRC5, NLRP1, NME5, NMNAT3, NOL4, NOS1, NOX4, NPAS3, NPC1L1, NPNT, NPPC,
NPR1, NPR2, NR2E3, NR3C1, NR3C2, NR5A2, NRCAM, NREP, NRG2, NRG3, NRG4, NRP2, NT5E, NT5M, NTF3, NTM, NTMT2, NTN4, NTRK3, NUDT19, NWD2, NXPH2, NYNRIN, OCIAD2, OLFM2,
OLFML2B, OPCML, OR13A1, OR2J1, OR2J2, OR2J3, OSBPL10, OSMR, OSR1, OSTN, OTOF, OTOG, OTOGL, OTULINL, OVOL2, OXTR, P2RX7, P3H2, P4HTM, PACSIN1, PADI2, PAK5, PALMD, PAMR1, PAPLN,
PAPPA, PAPPA2, PAPSS2, PAQR5, PAQR9, PARD3B, PARM1, PARP12, PARP14, PARP8, PATJ, PATL2, PAX2, PAX7, PAX9, PCDH15, PCDH7, PCED1B, PCK1, PCP4, PCP4L1, PCSK2, PDE10A, PDE11A, PDE1A,
PDE1B, PDE2A, PDE4B, PDE4D, PDE6G, PDE7B, PDE8B, PDGFD, PDGFRL, PDK4, PDPN, PDZRN4, PEG10, PGF, PGM5, PGR, PHACTR1, PHLDA3, PHLPP1, PIEZO2, PIGV, PIK3AP1, PIK3R5, PINK1, PIWIL4,
PJVK, PKIA, PKIB, PKP2, PLAAT1, PLAAT3, PLAC1, PLB1, PLBD1, PLCL1, PLD1, PLD5, PLEK2, PLEKHA2, PLEKHA6, PLEKHA7, PLEKHD1, PLEKHF1, PLEKHG1, PLEKHG2, PLEKHN1, PLK2, PLK3, PLP2, PLPP2,
PLXDC1, PLXNA2, PLXNA4, PLXNC1, PMAIP1, PNMA2, PODXL, POLI, POU2AF1, POU2AF3, POU2F3, POU6F2, PPARGC1A, PPEF1, PPFIA2, PPL, PPM1H, PPP1R14C, PPP1R1A, PPP1R1C, PPP1R36, PPP1R9A, PPP2R2B, PRDM13, PRDM8,
PRELID2, PRICKLE2, PRIMPOL, PRKCH, PRKG1, PRLR, PROCR, PROM2, PROX1, PRR16, PRR36, PRRT3, PRRX2, PRSS12, PRSS16, PRSS23, PRTG, PRUNE2, PSG1, PSG3, PSG4, PSG6, PSG7, PSG8, PSG9,
PSMB9, PSMD5, PSME1, PTCHD1, PTCHD4, PTGER2, PTGIS, PTGR1, PTPN20, PTPN6, PTPRB, PTPRD, PTPRK, PTPRM, PTPRR, PTPRZ1, QPCT, QRFPR, RAB27B, RAB38, RAB3B, RAD21L1, RAI2, RAPGEF3, RARB,
RARG, RASAL1, RASGRF2, RASGRP1, RASGRP3, RASL10B, RASSF5, RASSF6, RASSF9, RAX, RBFOX1, RBM24, RBMS3, RBP7, RCAN2, RCN3, RCOR2, RDH16, REC8, REEP2, RERE, RERG, RETREG1, RFFL, RFTN1,
RFX6, RGS16, RGS2, RGS3, RGS6, RGS7, RGS7BP, RGS9, RHOBTB1, RHOBTB3, RIC3, RIMS1, RIMS2, RINL, RIOX1, RND1, RNF122, RNF128, RNF144B, RNF152, RNF180, RNF213, RNLS, ROR2, RPGRIP1,
RPH3AL, RPS27L, RSPO2, RUFY4, RUNX2, RUNX3, RYR1, RYR2, S100Z, S1PR1, SACK1B, SACK1H, SAMD4A, SAT1, SBSN, SCARA3, SCARA5, SCIN, SCN1A, SCN2A, SCN3A, SCN4B, SCN9A, SCNN1A, SCUBE1,
SDC1, SEL1L3, SELENBP1, SELENON, SELENOP, SEMA3A, SEMA3B, SEMA3D, SEMA3E, SEMA5B, SEMA6B, SEMA6D, SERTAD1, SETBP1, SEZ6L, SFRP4, SFXN3, SGCE, SGPP2, SH2D4B, SH3GL2, SH3RF2, SHC4, SHISA2, SHROOM3,
SHROOM4, SIDT1, SIL1, SIM1, SIPA1L2, SKAP1, SLC10A4, SLC14A2, SLC15A1, SLC16A14, SLC16A6, SLC16A7, SLC18A2, SLC19A3, SLC1A1, SLC22A3, SLC24A2, SLC24A3, SLC25A21, SLC25A48, SLC26A4, SLC27A2, SLC27A6, SLC28A3, SLC2A14,
SLC2A3, SLC30A10, SLC30A3, SLC35F4, SLC38A11, SLC40A1, SLC44A3, SLC44A5, SLC45A1, SLC48A1, SLC4A10, SLC4A4, SLC4A9, SLC5A8, SLC60A1, SLC6A12, SLC6A13, SLC7A8, SLC8A1, SLC9A7, SLCO2A1, SLCO3A1, SLCO4C1, SLFN11, SLFN12,
SLFN12L, SLFN13, SLFN5, SLIT3, SMIM3, SMIM36, SMTNL2, SNAI1, SNAP25, SNCA, SNCAIP, SNTB1, SNX19, SNX22, SOHLH2, SORBS1, SORBS2, SORCS1, SOWAHB, SOWAHC, SOX30, SOX5, SP110, SP140, SP140L,
SP5, SP7, SPAG6, SPATA20, SPINT1, SPINT2, SPOCK1, SPTB, SPTLC3, SPTSSB, SQOR, SRCIN1, SRGAP3, SSUH2, ST14, ST6GALNAC2, ST6GALNAC5, ST8SIA2, ST8SIA4, STAC, STAC3, STARD4, STARD6, STAT4, STAT5A,
STC1, STEAP2, STING1, STK31, STK32A, STMND1, STRA6, STRC, STRCP1, STUM, STXBP6, STYK1, SULT1C2, SUSD3, SUSD4, SV2B, SVIL, SVOPL, SYBU, SYCE2, SYNM, SYNPO, SYNPO2, SYT14, SYT16,
SYT9, SYTL1, TAC3, TACR1, TBC1D1, TBC1D5, TBX4, TBXT, TC2N, TCF4, TDRP, TEC, TESMIN, TFAP2E, TFCP2L1, TFPI, TGFA, TGFB3, TGM2, THBS1, THNSL2, THPO, THSD4, THSD7A, TICAM1,
TJP3, TLE6, TLR3, TLR5, TLX1, TM6SF1, TMBIM1, TMCC3, TMCO4, TMEM100, TMEM130, TMEM132B, TMEM132E, TMEM154, TMEM163, TMEM178A, TMEM200B, TMEM200C, TMEM229B, TMEM63C, TMEM72, TMEM74, TMPRSS2, TMTC2, TNC,
TNFAIP8, TNFRSF10A, TNFRSF10B, TNFRSF10C, TNFRSF10D, TNFRSF11A, TNS2, TNXA, TNXB, TOX3, TP53INP1, TP53INP2, TP53TG5, TPD52L1, TRABD2B, TRANK1, TRERF1, TRIB1, TRIB2, TRIM10, TRIM15, TRIM46, TRIM54, TRIM58, TRIM7,
TRNP1, TRPA1, TRPC4, TRPM3, TRPV5, TRPV6, TSHR, TSLP, TSPAN8, TSPYL2, TTC23L, TTC34, TTC39A, TTC6, TTC9, TTLL6, TTN, TUBG2, TWIST1, TXK, TXLNB, UACA, UBE2L6, ULBP1, ULBP2,
ULBP3, ULK2, UNC5C, UNC80, UPP2, UQCRFS1, UQCRFS1P1, USH1G, VAMP5, VAMP8, VAT1L, VAV1, VAX1, VCAN, VDR, VEPH1, VGLL3, VLDLR, VSNL1, VSTM2B, VSTM2L, VWA2, VWA5B1, VWA5B2, VWDE,
VWF, WDR86, WIF1, WIPF3, WNT16, WNT3, WNT3A, WNT4, WNT5B, WNT7A, WNT7B, WNT8B, XKRX, ZAR1, ZBTB16, ZBTB20, ZBTB7C, ZC2HC1C, ZCCHC2, ZDHHC19, ZFP14, ZFP28, ZFP30, ZFP36, ZFP82,
ZIK1, ZKSCAN7, ZMAT3, ZNF117, ZNF160, ZNF185, ZNF221, ZNF235, ZNF25, ZNF260, ZNF284, ZNF329, ZNF347, ZNF354C, ZNF382, ZNF383, ZNF385A, ZNF385B, ZNF420, ZNF426, ZNF429, ZNF438, ZNF45, ZNF467, ZNF471,
ZNF486, ZNF490, ZNF493, ZNF506, ZNF557, ZNF558, ZNF566, ZNF569, ZNF582, ZNF583, ZNF585A, ZNF585B, ZNF595, ZNF600, ZNF607, ZNF608, ZNF665, ZNF667, ZNF670, ZNF679, ZNF708, ZNF711, ZNF716, ZNF718, ZNF722,
ZNF726, ZNF728, ZNF732, ZNF735, ZNF780A, ZNF780B, ZNF790, ZNF804A, ZNF852, ZNF880, ZNF90, ZP3, ZSCAN18
